Organism: Mus musculus
Source: miEAA, miRBase Seed family mature

microRNAs (2):
- mmu-miR-362-3p
- mmu-miR-329-3p

microRNA set: ACACACC
